# GO0017137 rab gtpase binding

Organism: Mus musculus
Source: miEAA, miRWalk GO mature

microRNAs (22):
- mmu-miR-301b-3p
- mmu-miR-124-3p
- mmu-miR-7b-5p
- mmu-let-7b-5p
- mmu-miR-96-5p
- mmu-miR-15a-5p
- mmu-miR-181a-5p
- mmu-miR-340-5p
- mmu-miR-17-5p
- mmu-miR-19b-3p
- mmu-miR-297a-5p
- mmu-miR-181b-5p
- mmu-miR-149-5p
- mmu-miR-26a-5p
- mmu-miR-136-5p
- mmu-miR-24-3p
- mmu-miR-324-3p
- mmu-miR-34b-5p
- mmu-miR-541-5p
- mmu-miR-30e-5p
- mmu-miR-758-3p
- mmu-miR-16-5p
